Organism: Mus musculus
Source: miEAA, GO Annotations indirect mature

microRNAs (3):
- mmu-miR-146a-5p
- mmu-miR-27a-3p
- mmu-miR-27b-3p

microRNA set: negative regulation of receptor signaling pathway via STAT (GO:1904893)
